Organism: Homo sapiens
Source: Harmonizome dataset GO Biological Process Annotations 2015
Set type: biological process

Genes (9):
CORO1A KIDINS220 MAGI2 NGF NTRK1 RAP1A RAPGEF1 RAPGEF2 SORT1

Gene set: nerve growth factor signaling pathway
A series of molecular signals initiated by the binding of nerve growth factor (NGF) to a receptor on the surface of the target cell, and ending with regulation of a downstream cellular process, e.g. transcription. (Gene Ontology, GO_0038180)
Link: http://amigo.geneontology.org/amigo/term/GO:0038180
